# ZNF304 (zinc finger protein 304)

Organism: Homo sapiens
Source: ChEA3 tissue library, colon
Content: genes co-expressed with the factor in samples of this tissue

Co-expressed genes (300):
NAP1L5, ZNF628, ZNF281, ADO, MAP9, ZNF227, PELO, KTI12, JAZF1, SERTAD2, ZNF14, SLFN12, SUGT1P2, CFAP91, RFLNB, RPS20P31, AC087350.1, MAGEA2B, ZNF512B, PCDHA6, REEP1, CH17-385C13.2, RIMKLBP1, RP11-108F13.2, CTD-3035D6.1,
CENPBD2P, RP11-87N3.6, AC037482.2, EIF1P3, RPL7P39, RP11-815J4.6, AMZ2P1, NR2F2, ZNF25, CYP2A7, AC091180.1, PHF5A, FMO9P, COX6B1P5, CRAMP1, FRS2, CTA-276O3.4, LL22NC03-80A10.6, FRG1FP, CFAP184, C1QTNF7, FBXO47, AC018867.1, NANOS3, MAGEE1,
RP11-542C16.2, KRTAP2-3, RNF185, ZNF831, RP11-602M11.4, DUSP7, PLA2G5, POMZP3, ZNF324, MTND3P4, DUSP5, TPO, SAPCD2P3, ABHD17AP3, KLHL11, HSPA13, POPDC1, SCARF2, RP11-430C7.2, RP11-475I24.7, CRTC3, APBB1, CEP19, ANKRD34A, RP11-224O19.4,
RP11-253M7.3, TBCAP3, BDNF, PRPS1P2, ADAM11, NBPF8, TCF3P1, PDGFC, CSTF2T, ITPRIP, NIFKP9, SCGB3A2, TMEM267, HOXD12, FBXW4P1, NAP1L1P1, MED26, RP13-1056D16.2, SLC27A6, RP11-627K11.3, DDO, UBQLN2, GAPDHS, CHST15, TPRKBP2,
RP11-1H8.1, TMPRSS11BNL, EIF1AD, FAM178B, CLUL1, EIF5AP2, LRRC8C, EIF5AP3, MSTO2P, UBE2FP3, ANKDD1A, CH17-38B12.4, ANKRD33B, RP11-231P20.6, PKMP3, ZFP36L1, RP4-756H11.4, TSPYL4, POGZ, RP11-691F15.1, MIPEPP1, SLC25A27, CAV2, RP11-5P18.1, CTD-2083E4.5,
DENND5A, CBLL1, AIDA, RP11-89K11.1, CTC-571O20.1, BBS10, EN1, STIMATE, UBE2Q2P1, CALM2P2, MYC, SLC35F3, ZNF461, FJX1, PELI2, PNMA1, OVGP1, SLC30A2, AKIRIN2, RP4-713B5.2, RP11-96L14.7, ROR2, ZBTB34, PARD6G, SKI,
NEFH, PDP1, RAMAC, PABPC4, DPRXP1, TYW2, RP11-416A17.1, RP11-365D23.2, TRIB1, CCNY, TRIM5, AHDC1, NR2F1, SNRPFP4, ATP6V0E1P1, LARP6, BRPF1, CYCSP10, ZNF503, GAS2L1, TSC22D2, AOC4P, ZNF746, MARCHF2, PHF5AP1,
SMYD1, PIP4K2A, RBPJ, EPS15L1, SNX18, RP11-60E8.4, ARID1A, ELOA, KCNQ4, RP11-397G5.2, ACTG1P3, CAMK1, CTC-448F2.6, RP13-638C3.6, DEXI, DNAJB12, ZNF436, RBMX2, HLF, KBTBD8, TUBG2, NRTN, RP13-26D14.2, RP11-144H23.2, KIAA0040,
FOXD1, SLC35G2, RP13-672B3.5, MTURN, CALHM2, M1AP, BICD1, KRTAP2-5P, RP11-95I19.1, RP11-345I18.1, ZCCHC2, CLIP4, FNBP1, RP11-51L5.5, ZFPM2, TOX2, MECP2, ANKRD40, RP11-1H8.4, RP11-397P13.7, MYG1, DCHS1, ZNF275, GABARAPL1, TMEM256-PLSCR3,
TGFBR3L, ZNF134, GPAT2, ZNF211, RPL7P9, RP11-680E19.1, LDB1, OGFRL1, ADAM21, CIBAR1, LIX1L, AC133644.3, RP11-291L22.9, KRT18P7, ZKSCAN4, MAP4, EID1, TCEA1P4, RP11-101E3.5, PPP1R9B, MAGEA2, KCNQ2, ZFTA, RP11-488C13.1, AC098614.2,
PTMS, RNF182, ITGA9, TLN1, SEMA7A, FAT4, EID3, NR3C1, EPM2AIP1, BCL9L, ZC3H7A, CTD-2207O23.12, AF224669.3, CHSY3, CAV1, DPYSL3, ATP10D, KLHL5, MTND5P15, RP11-667M19.4, RAB3A, DRC2, C11orf68, RP11-1072C15.1, EIF3FP3,
RP1-134O19.3, UBE2R2, MRPS6P4, RP11-231P20.5, SKIC3, FBXL9P, STX2, KPNA6, FERMT2, FAM193A, PPP1R1A, FOSL1, PPP3CC, ARMCX1, CTD-2562G15.2, RP11-248C1.4, EXOC2, SNRPCP19, ZNF354C, DFFBP1, RNF26, AC012314.19, TMEM255B, EGFEM1P, AMOTL1
